Gene list: abolished electroretinogram (erg)
Species: Homo sapiens
Database: Harmonizome dataset HPO Gene-Disease Associations
Description: Lack of any response to stimulation upon electroretinography. (Human Phenotype Ontology, HP_0000550)
Link: http://compbio.charite.de/hpoweb/showterm?id=HP:0000550
Set type: phenotype
Association: gene-phenotype associations by mapping disease genes to disease phenotypes
Measurement: association by data aggregation

Genes (18):
POMGNT1, LCA5, PROM1, EYS, LRAT, PRCD, NRL, PDE6D, PPT1, HSD17B4, NR2E3, CRX, MYO7A, CLN3, TPP1, RPGRIP1, FLVCR1, CRB1
